Organism: Arabidopsis thaliana
Source: Plant Cistrome DAP-seq (O'Malley et al. 2016) (part 2 of 2)
Assay: DAP-seq on PCR-amplified, unmethylated leaf genomic DNA
Peaks: 23342
Target rule: peak summit from 1,000 bp upstream to 200 bp downstream of the gene start

Genes with a peak near their start, continued:
AT4G09130, AT4G09300, AT4G09432, AT4G09440, AT4G09630, AT4G09647, AT4G09649, AT4G09860, AT4G09940, AT4G09965, AT4G09970, AT4G10010, AT4G10300, AT4G10370, AT4G10410, AT4G10420, AT4G10430, AT4G10440, AT4G10480, AT4G10507, AT4G10596, AT4G10603, AT4G10790, AT4G10800, AT4G10820,
AT4G10925, AT4G11175, AT4G11310, AT4G11410, AT4G11560, AT4G11570, AT4G11655, AT4G11680, AT4G11690, AT4G11700, AT4G11730, AT4G11750, AT4G11770, AT4G11990, AT4G12060, AT4G12065, AT4G12115, AT4G12170, AT4G12190, AT4G12220, AT4G12230, AT4G12280, AT4G12290, AT4G12334, AT4G12405,
AT4G12432, AT4G12450, AT4G12590, AT4G12600, AT4G12731, AT4G12735, AT4G12940, AT4G12950, AT4G13100, AT4G13190, AT4G13200, AT4G13210, AT4G13220, AT4G13265, AT4G13270, AT4G13440, AT4G13445, AT4G13500, AT4G13680, AT4G13710, AT4G13960, AT4G13965, AT4G14190, AT4G14225, AT4G14226,
AT4G14276, AT4G14305, AT4G14380, AT4G14385, AT4G14390, AT4G14415, AT4G14530, AT4G14615, AT4G14620, AT4G14622, AT4G14720, AT4G14970, AT4G14990, AT4G15030, AT4G15040, AT4G15050, AT4G15240, AT4G15430, AT4G15475, AT4G15670, AT4G15765, AT4G15770, AT4G15955, AT4G15970, AT4G16008,
AT4G16030, AT4G16040, AT4G16050, AT4G16095, AT4G16140, AT4G16180, AT4G16190, AT4G16200, AT4G16230, AT4G16235, AT4G16330, AT4G16355, AT4G16410, AT4G16460, AT4G16720, AT4G16800, AT4G16830, AT4G16920, AT4G17180, AT4G17200, AT4G17210, AT4G17260, AT4G17270, AT4G17520, AT4G17560,
AT4G17612, AT4G17680, AT4G17690, AT4G17780, AT4G17800, AT4G17830, AT4G18080, AT4G18090, AT4G18100, AT4G18180, AT4G18220, AT4G18230, AT4G18320, AT4G18340, AT4G18372, AT4G18425, AT4G18450, AT4G18490, AT4G18501, AT4G18540, AT4G18670, AT4G18820, AT4G18900, AT4G18920, AT4G18940,
AT4G18950, AT4G18970, AT4G19006, AT4G19045, AT4G19050, AT4G19080, AT4G19090, AT4G19130, AT4G19140, AT4G19180, AT4G19240, AT4G19360, AT4G19370, AT4G19420, AT4G19440, AT4G19460, AT4G19470, AT4G19500, AT4G19520, AT4G19670, AT4G19770, AT4G19800, AT4G19820, AT4G19865, AT4G19890,
AT4G19910, AT4G20095, AT4G20100, AT4G20200, AT4G20210, AT4G20220, AT4G20250, AT4G20290, AT4G20325, AT4G20430, AT4G20690, AT4G20700, AT4G20790, AT4G20820, AT4G20860, AT4G21010, AT4G21020, AT4G21213, AT4G21300, AT4G21366, AT4G21650, AT4G21770, AT4G21780, AT4G22110, AT4G22160,
AT4G22190, AT4G22240, AT4G22265, AT4G22305, AT4G22310, AT4G22320, AT4G22370, AT4G22380, AT4G22485, AT4G22505, AT4G22517, AT4G22592, AT4G22660, AT4G22666, AT4G22720, AT4G22750, AT4G22754, AT4G22820, AT4G22940, AT4G22960, AT4G22990, AT4G23103, AT4G23330, AT4G23360, AT4G23460,
AT4G23470, AT4G23510, AT4G23520, AT4G23580, AT4G23590, AT4G23730, AT4G23882, AT4G23910, AT4G23915, AT4G23950, AT4G23970, AT4G24025, AT4G24030, AT4G24050, AT4G24060, AT4G24070, AT4G24110, AT4G24170, AT4G24231, AT4G24290, AT4G24300, AT4G24310, AT4G24380, AT4G24430, AT4G24550,
AT4G24610, AT4G24644, AT4G24760, AT4G24820, AT4G24830, AT4G24910, AT4G25180, AT4G25300, AT4G25386, AT4G25580, AT4G25740, AT4G25885, AT4G26055, AT4G26170, AT4G26225, AT4G26350, AT4G26370, AT4G26375, AT4G26380, AT4G26450, AT4G26460, AT4G26582, AT4G27050, AT4G27120, AT4G27290,
AT4G27435, AT4G27530, AT4G27900, AT4G27930, AT4G28010, AT4G28020, AT4G28030, AT4G28060, AT4G28070, AT4G28100, AT4G28150, AT4G28160, AT4G28180, AT4G28181, AT4G28200, AT4G28290, AT4G28330, AT4G28370, AT4G28405, AT4G28430, AT4G28450, AT4G28460, AT4G28480, AT4G28670, AT4G28790,
AT4G28870, AT4G29030, AT4G29120, AT4G29420, AT4G29450, AT4G29530, AT4G29560, AT4G29580, AT4G29620, AT4G29680, AT4G29710, AT4G29905, AT4G29950, AT4G29960, AT4G29980, AT4G30010, AT4G30020, AT4G30030, AT4G30050, AT4G30090, AT4G30310, AT4G30330, AT4G30350, AT4G30380, AT4G30670,
AT4G30790, AT4G30830, AT4G30840, AT4G30872, AT4G30910, AT4G30993, AT4G31010, AT4G31070, AT4G31136, AT4G31170, AT4G31250, AT4G31265, AT4G31330, AT4G31360, AT4G31520, AT4G31530, AT4G31615, AT4G31620, AT4G31660, AT4G31690, AT4G31810, AT4G31830, AT4G31860, AT4G31890, AT4G31985,
AT4G32020, AT4G32050, AT4G32130, AT4G32378, AT4G32380, AT4G32390, AT4G32440, AT4G32510, AT4G32640, AT4G32785, AT4G32790, AT4G32800, AT4G32820, AT4G32990, AT4G33150, AT4G33170, AT4G33230, AT4G33280, AT4G33490, AT4G33500, AT4G33540, AT4G33560, AT4G33590, AT4G33610, AT4G33660,
AT4G33666, AT4G33780, AT4G33840, AT4G33900, AT4G33970, AT4G34035, AT4G34180, AT4G34215, AT4G34220, AT4G34320, AT4G34330, AT4G34360, AT4G34420, AT4G34500, AT4G34660, AT4G34760, AT4G34881, AT4G34930, AT4G34975, AT4G35025, AT4G35030, AT4G35150, AT4G35263, AT4G35295, AT4G35335,
AT4G35510, AT4G35589, AT4G35660, AT4G35670, AT4G35710, AT4G35733, AT4G35750, AT4G35880, AT4G36032, AT4G36420, AT4G36470, AT4G36530, AT4G36560, AT4G36610, AT4G36750, AT4G36790, AT4G36791, AT4G36945, AT4G36970, AT4G37022, AT4G37220, AT4G37295, AT4G37380, AT4G37409, AT4G37420,
AT4G37432, AT4G37710, AT4G37810, AT4G37820, AT4G37850, AT4G37860, AT4G37900, AT4G37920, AT4G38010, AT4G38090, AT4G38092, AT4G38225, AT4G38405, AT4G38410, AT4G38500, AT4G38550, AT4G38552, AT4G38560, AT4G38690, AT4G38710, AT4G38730, AT4G38780, AT4G38781, AT4G38790, AT4G38810,
AT4G38840, AT4G38870, AT4G39020, AT4G39050, AT4G39110, AT4G39270, AT4G39290, AT4G39300, AT4G39345, AT4G39404, AT4G39530, AT4G39670, AT4G39672, AT4G39690, AT4G39753, AT4G39756, AT4G39795, AT4G39900, AT4G39952, AT4G39985, AT4G39986, AT4G40000, AT4G40042, AT4G40085, AT5G01030,
AT5G01070, AT5G01120, AT5G01140, AT5G01150, AT5G01215, AT5G01260, AT5G01320, AT5G01380, AT5G01390, AT5G01445, AT5G01460, AT5G01720, AT5G01760, AT5G01790, AT5G01800, AT5G01870, AT5G01881, AT5G01890, AT5G01910, AT5G01940, AT5G01980, AT5G02000, AT5G02090, AT5G02140, AT5G02170,
AT5G02180, AT5G02220, AT5G02385, AT5G02460, AT5G02530, AT5G02590, AT5G02640, AT5G02850, AT5G02870, AT5G02960, AT5G02970, AT5G03110, AT5G03320, AT5G03350, AT5G03440, AT5G03445, AT5G03450, AT5G03452, AT5G03460, AT5G03550, AT5G03560, AT5G03668, AT5G03810, AT5G03905, AT5G03930,
AT5G03970, AT5G04000, AT5G04010, AT5G04045, AT5G04250, AT5G04267, AT5G04310, AT5G04350, AT5G04700, AT5G04710, AT5G04730, AT5G04810, AT5G04830, AT5G04840, AT5G04910, AT5G04920, AT5G04980, AT5G05020, AT5G05180, AT5G05230, AT5G05280, AT5G05282, AT5G05480, AT5G05510, AT5G05710,
AT5G05750, AT5G05790, AT5G05795, AT5G05910, AT5G05960, AT5G06130, AT5G06210, AT5G06350, AT5G06470, AT5G06970, AT5G06980, AT5G07030, AT5G07080, AT5G07090, AT5G07135, AT5G07160, AT5G07310, AT5G07340, AT5G07600, AT5G07610, AT5G07770, AT5G07790, AT5G07810, AT5G07842, AT5G07890,
AT5G07900, AT5G07910, AT5G08050, AT5G08090, AT5G08240, AT5G08250, AT5G08340, AT5G08390, AT5G08391, AT5G08400, AT5G08535, AT5G08565, AT5G08570, AT5G08650, AT5G08660, AT5G08720, AT5G08750, AT5G09280, AT5G09290, AT5G09310, AT5G09430, AT5G09445, AT5G09560, AT5G09570, AT5G09700,
AT5G09760, AT5G09770, AT5G09820, AT5G09840, AT5G09940, AT5G10050, AT5G10130, AT5G10210, AT5G10290, AT5G10340, AT5G10570, AT5G10620, AT5G10660, AT5G10690, AT5G10695, AT5G10730, AT5G10900, AT5G10946, AT5G10950, AT5G10980, AT5G11010, AT5G11280, AT5G11340, AT5G11370, AT5G11400,
AT5G11412, AT5G11460, AT5G11550, AT5G11610, AT5G11700, AT5G11710, AT5G11750, AT5G11820, AT5G11850, AT5G11900, AT5G11910, AT5G11930, AT5G11960, AT5G11970, AT5G11990, AT5G12010, AT5G12043, AT5G12050, AT5G12100, AT5G12110, AT5G12236, AT5G12280, AT5G12300, AT5G12310, AT5G12360,
AT5G12410, AT5G12920, AT5G13070, AT5G13200, AT5G13225, AT5G13340, AT5G13350, AT5G13360, AT5G13380, AT5G13520, AT5G13610, AT5G14011, AT5G14110, AT5G14210, AT5G14290, AT5G14330, AT5G14410, AT5G14450, AT5G14460, AT5G14495, AT5G14500, AT5G14610, AT5G14690, AT5G14890, AT5G14940,
AT5G14980, AT5G14990, AT5G14995, AT5G15022, AT5G15050, AT5G15110, AT5G15240, AT5G15260, AT5G15265, AT5G15320, AT5G15480, AT5G15520, AT5G15570, AT5G15690, AT5G15750, AT5G15940, AT5G16090, AT5G16210, AT5G16220, AT5G16235, AT5G16285, AT5G16286, AT5G16300, AT5G16330, AT5G16360,
AT5G16420, AT5G16453, AT5G16567, AT5G16720, AT5G16730, AT5G16950, AT5G17040, AT5G17090, AT5G17130, AT5G17250, AT5G17262, AT5G17350, AT5G17360, AT5G17380, AT5G17510, AT5G17760, AT5G17830, AT5G17930, AT5G17950, AT5G17970, AT5G17980, AT5G18090, AT5G18160, AT5G18220, AT5G18320,
AT5G18360, AT5G18380, AT5G18420, AT5G18470, AT5G18490, AT5G18500, AT5G18740, AT5G18780, AT5G18800, AT5G18850, AT5G18900, AT5G18910, AT5G18920, AT5G18970, AT5G19050, AT5G19060, AT5G19095, AT5G19100, AT5G19150, AT5G19151, AT5G19221, AT5G19670, AT5G19810, AT5G19850, AT5G19880,
AT5G19930, AT5G20060, AT5G20080, AT5G20120, AT5G20160, AT5G20165, AT5G20190, AT5G20260, AT5G20310, AT5G20660, AT5G20856, AT5G20858, AT5G20870, AT5G20885, AT5G20940, AT5G20970, AT5G21222, AT5G21970, AT5G22020, AT5G22190, AT5G22210, AT5G22390, AT5G22400, AT5G22545, AT5G22555,
AT5G22610, AT5G22660, AT5G22700, AT5G22730, AT5G22788, AT5G22850, AT5G22870, AT5G22920, AT5G23170, AT5G23340, AT5G23360, AT5G23390, AT5G23460, AT5G23520, AT5G23535, AT5G23710, AT5G23850, AT5G23908, AT5G23910, AT5G23950, AT5G24000, AT5G24010, AT5G24040, AT5G24050, AT5G24080,
AT5G24240, AT5G24316, AT5G24355, AT5G24390, AT5G24640, AT5G24810, AT5G24840, AT5G24870, AT5G24879, AT5G24880, AT5G24940, AT5G25040, AT5G25100, AT5G25102, AT5G25280, AT5G25290, AT5G25320, AT5G25330, AT5G25340, AT5G25420, AT5G25430, AT5G25470, AT5G25475, AT5G25550, AT5G25560,
AT5G25600, AT5G25625, AT5G25630, AT5G25640, AT5G25790, AT5G25840, AT5G25930, AT5G26050, AT5G26100, AT5G26114, AT5G26130, AT5G26180, AT5G26300, AT5G26330, AT5G26600, AT5G26730, AT5G26731, AT5G26749, AT5G26810, AT5G26840, AT5G27010, AT5G27020, AT5G27230, AT5G27310, AT5G27890,
AT5G27945, AT5G27967, AT5G28010, AT5G28052, AT5G28180, AT5G28190, AT5G28210, AT5G28320, AT5G28470, AT5G28520, AT5G28730, AT5G28750, AT5G28780, AT5G28781, AT5G28920, AT5G29044, AT5G29210, AT5G31412, AT5G32440, AT5G32470, AT5G32597, AT5G33300, AT5G33370, AT5G33399, AT5G33806,
AT5G35050, AT5G35370, AT5G35375, AT5G35580, AT5G35631, AT5G35640, AT5G35660, AT5G35740, AT5G35760, AT5G36190, AT5G36200, AT5G36240, AT5G36260, AT5G37050, AT5G37140, AT5G37170, AT5G37200, AT5G37210, AT5G37220, AT5G37240, AT5G37310, AT5G37320, AT5G37420, AT5G37430, AT5G37460,
AT5G37540, AT5G37590, AT5G37610, AT5G37650, AT5G37760, AT5G37860, AT5G37920, AT5G37950, AT5G38000, AT5G38010, AT5G38160, AT5G38240, AT5G38270, AT5G38380, AT5G38386, AT5G38390, AT5G38396, AT5G38400, AT5G38490, AT5G38500, AT5G38570, AT5G38590, AT5G38610, AT5G38620, AT5G38850,
AT5G38905, AT5G38950, AT5G39010, AT5G39020, AT5G39080, AT5G39365, AT5G39370, AT5G39380, AT5G39390, AT5G39430, AT5G39450, AT5G39470, AT5G39940, AT5G40020, AT5G40080, AT5G40275, AT5G40300, AT5G40645, AT5G40690, AT5G40880, AT5G40981, AT5G41050, AT5G41060, AT5G41109, AT5G41140,
AT5G41170, AT5G41250, AT5G41550, AT5G41660, AT5G41740, AT5G41765, AT5G41774, AT5G41780, AT5G41870, AT5G41950, AT5G42053, AT5G42150, AT5G42203, AT5G42320, AT5G42325, AT5G42410, AT5G42490, AT5G42510, AT5G42740, AT5G42850, AT5G42880, AT5G42895, AT5G43020, AT5G43140, AT5G43211,
AT5G43400, AT5G43440, AT5G43450, AT5G43460, AT5G43480, AT5G43520, AT5G43550, AT5G43560, AT5G43640, AT5G43910, AT5G43960, AT5G44065, AT5G44345, AT5G44360, AT5G44375, AT5G44380, AT5G44390, AT5G44400, AT5G44490, AT5G44550, AT5G44565, AT5G44582, AT5G44720, AT5G44940, AT5G44950,
AT5G44960, AT5G44990, AT5G45020, AT5G45060, AT5G45113, AT5G45170, AT5G45180, AT5G45310, AT5G45350, AT5G45360, AT5G45540, AT5G45573, AT5G45630, AT5G45790, AT5G45990, AT5G46013, AT5G46060, AT5G46090, AT5G46105, AT5G46115, AT5G46170, AT5G46270, AT5G46300, AT5G46440, AT5G46450,
AT5G46460, AT5G46490, AT5G46500, AT5G46530, AT5G46680, AT5G46710, AT5G46780, AT5G46915, AT5G46920, AT5G46970, AT5G47000, AT5G47030, AT5G47050, AT5G47090, AT5G47130, AT5G47306, AT5G47340, AT5G47440, AT5G47490, AT5G47540, AT5G47590, AT5G47890, AT5G47980, AT5G48020, AT5G48200,
AT5G48205, AT5G48210, AT5G48240, AT5G48385, AT5G48430, AT5G48440, AT5G48510, AT5G48550, AT5G48575, AT5G48650, AT5G48675, AT5G48680, AT5G48690, AT5G48710, AT5G48740, AT5G48750, AT5G48800, AT5G48830, AT5G48835, AT5G48990, AT5G49040, AT5G49050, AT5G49110, AT5G49170, AT5G49200,
AT5G49210, AT5G49280, AT5G49320, AT5G49334, AT5G49350, AT5G49555, AT5G49600, AT5G49640, AT5G49680, AT5G49780, AT5G49860, AT5G49900, AT5G49990, AT5G50190, AT5G50230, AT5G50270, AT5G50880, AT5G50890, AT5G50995, AT5G51110, AT5G51150, AT5G51180, AT5G51260, AT5G51310, AT5G51400,
AT5G51420, AT5G51470, AT5G51570, AT5G51590, AT5G51680, AT5G51740, AT5G51840, AT5G51920, AT5G51950, AT5G51980, AT5G52010, AT5G52030, AT5G52270, AT5G52330, AT5G52355, AT5G52370, AT5G52420, AT5G52430, AT5G52480, AT5G52490, AT5G52547, AT5G52605, AT5G52780, AT5G52880, AT5G52901,
AT5G52930, AT5G53090, AT5G53360, AT5G53380, AT5G53410, AT5G53490, AT5G53592, AT5G53620, AT5G53635, AT5G53640, AT5G53650, AT5G53770, AT5G53880, AT5G53920, AT5G53960, AT5G54062, AT5G54100, AT5G54130, AT5G54148, AT5G54375, AT5G54410, AT5G54420, AT5G54700, AT5G54860, AT5G54890,
AT5G54930, AT5G55040, AT5G55050, AT5G55055, AT5G55056, AT5G55060, AT5G55150, AT5G55210, AT5G55220, AT5G55270, AT5G55350, AT5G55450, AT5G55460, AT5G55510, AT5G55650, AT5G55660, AT5G55750, AT5G55830, AT5G55856, AT5G55893, AT5G55950, AT5G55980, AT5G56075, AT5G56100, AT5G56369,
AT5G56400, AT5G56452, AT5G56520, AT5G56560, AT5G56570, AT5G56690, AT5G56710, AT5G56770, AT5G56820, AT5G56880, AT5G56890, AT5G56975, AT5G56990, AT5G57060, AT5G57080, AT5G57150, AT5G57200, AT5G57270, AT5G57345, AT5G57510, AT5G57610, AT5G57655, AT5G57670, AT5G57700, AT5G57720,
AT5G57760, AT5G57770, AT5G57820, AT5G57860, AT5G57885, AT5G57887, AT5G57960, AT5G57970, AT5G58000, AT5G58300, AT5G58375, AT5G58390, AT5G58412, AT5G58610, AT5G58750, AT5G58800, AT5G58930, AT5G59050, AT5G59055, AT5G59230, AT5G59240, AT5G59250, AT5G59260, AT5G59400, AT5G59410,
AT5G59450, AT5G59530, AT5G59540, AT5G59600, AT5G59610, AT5G59613, AT5G59616, AT5G59680, AT5G59740, AT5G59860, AT5G59940, AT5G59960, AT5G59990, AT5G60000, AT5G60060, AT5G60070, AT5G60080, AT5G60150, AT5G60250, AT5G60270, AT5G60285, AT5G60290, AT5G60310, AT5G60320, AT5G60330,
AT5G60335, AT5G60520, AT5G60530, AT5G60610, AT5G61050, AT5G61190, AT5G61240, AT5G61340, AT5G61360, AT5G61370, AT5G61495, AT5G61510, AT5G61800, AT5G61880, AT5G61890, AT5G61950, AT5G61970, AT5G61997, AT5G62080, AT5G62150, AT5G62200, AT5G62210, AT5G62340, AT5G62780, AT5G62800,
AT5G62840, AT5G62860, AT5G62890, AT5G62970, AT5G62998, AT5G63010, AT5G63020, AT5G63135, AT5G63170, AT5G63220, AT5G63225, AT5G63270, AT5G63370, AT5G63390, AT5G63690, AT5G63830, AT5G63905, AT5G64030, AT5G64090, AT5G64110, AT5G64230, AT5G64430, AT5G64450, AT5G64460, AT5G64505,
AT5G64540, AT5G64541, AT5G64640, AT5G64670, AT5G64680, AT5G64710, AT5G64780, AT5G64855, AT5G64910, AT5G65000, AT5G65005, AT5G65030, AT5G65130, AT5G65180, AT5G65240, AT5G65274, AT5G65440, AT5G65490, AT5G65495, AT5G65530, AT5G65560, AT5G65570, AT5G65620, AT5G65687, AT5G65740,
AT5G65750, AT5G65860, AT5G65900, AT5G65980, AT5G66052, AT5G66053, AT5G66120, AT5G66240, AT5G66270, AT5G66430, AT5G66500, AT5G66540, AT5G66650, AT5G66710, AT5G66780, AT5G66790, AT5G66815, AT5G66900, AT5G66970, AT5G67020, AT5G67150, AT5G67340, AT5G67410, AT5G67540, AT5G67550,
AT5G67630, AT5G67640, ATAB2, ATAF1, ATAN11, ATAUX2-11, ATB' ALPHA, ATB' BETA, ATCHX5, ATCS, ATCSLB05, ATE1, ATE2, ATERDJ2B, ATERDJ3A, ATFP8, ATG13, ATG18B, ATG18C, ATG8E, ATG8G, ATHSRP54A, ATI1, ATKRS-1, ATL1F,
ATL2, ATL4H, ATL6, ATL63, ATLIG4, ATLP-1, ATMAK3, ATMAP65-6, ATMPK8, AtMT4a, ATOBGM, ATPMEPCRC, ATPMEPCRD, AtPOT1a, ATPXG2, ATRAD17, ATRER1C1, ATS1, AtS40-3, ATSDI1, AtSec20, ATSRL1, ATTPPA, ATU2AF65A, AtVEX1,
AUD1, AUG4, AUR1, AUR2, AUR3, AVP1, BAG2, BAM6, BAM7, BAP2, BAS, BASL, BAT1, BBX10, BBX17, BBX18, BCA5, BCAT3, BCAT7, BCCP2, BCE2, BCS1, BDG1, BFN1, BG3,
BG5, BGAL1, BGAL15, BGAL17, BGAL9, BGLU10, BGLU16, BGLU3, BGLU31, BGLU40, BGLU46, BHLH100, BHLH101, bHLH121, BI1, BIN4, BIR6, BKI1, BLH11, BLOS2, BLT, BME3, BON1, BON2, BOR4,
BOR5, BPM3, BPS3, BRCA1, BRCC36A, BRG3, BRH1, BRIZ1, BRL3, BS1, BSK3, BSK6, BSK8, BTI2, BUB3.1, BUB3.2, BUBR1, BZIP34, bZIP4, BZIP49, BZIP53, bZIP6, bZIP68, bZIP70, bZIP75,
C/VIF1, C/VIF2, CA2, CAC3, CAD5, CAD9, CAF1b, CAF2, CAL, CAM3, CAM8, Cand8, CAO, CAP1, CASP4, CAT4, CAT5, CAT6, CAX3, CAX6, CAX7, CB5-E, CBF1, CBF4, CBL,
CBL1, CBL2, CBL7, CBL8, CBSX3, CCD7, CCD8, CcdA, CCH, CCL, CCMH, CCP2, CCR1, CCR3, CCR4, CDC20.1, CDC25, CDC48B, CDF1, CDG1, CDI, CDKB1;2, CDKB2;1, CDKC;1, CDL1,
CDPK1, CDPK6, CEL5, CEN2, CEP2, CER7, CERK1, CES101, CESA5, CESA6, CESA9, CEV1, CFIM-25, CFM3A, CH1, CHI, ChiC, CHLI1, CHLM, chr31, CHR34, CHX12, CHX14, CHX2, CHX21,
CHX24, CHX25, CI51, CID12, CID6, CID7, CIP1, CIP4, CIP7, CIPK12, CIPK13, CIPK17, CIPK19, CIPK25, CKB3, ckl12, CKL6, CKS, CLC-F, CLE10, CLE11, CLE18, CLE22, CLE9, CLO4,
CLP2, CLPB3, CLPB4, CLPC1, CLPP5, CLPR4, CLPS5, CLV3, CML30, CML42, CNGC1, CNGC16, CNGC17, CNGC19, CNGC7, CNGC8, CNGC9, CNX3, COAD, COBL10, COBL11, COBL7, COG0212, COPT3, COR413-PM1,
COX6B, CP12-3, CP31B, CPA, cpHsc70-2, CPISCA, CPK1, CPK14, CPK2, CPK20, CPK24, CPK25, CPK26, CPK27, CPK29, CPK31, CPK5, CPL5, CPR1, CPT, cPT5, cPT9, CPUORF7, CR4, CRD1,
CRF10, CRF11, CRF12, CRF3, CRF5, CRF6, CRF7, CRF8, CRK13, CRK15, CRK16, CRK23, CRK31, CRK36, CRK5, CRK6, CRK7, CRK8, CRL, CRR4, CRT1b, CRT3, CRU3, CRY2, CSD3,
CSDP1, CSI1, CSLA07, CSLB01, CSLB02, CSLB03, CSLD1, CSLG1, CSP3, CSY2, CSY5, CUL3B, CW7, CXE16, CXE18, CXIP2, CXIP4, CXXS2, CYB-1, CYC1BAT, CYCA3;3, CYCD3;1, CYCD3;2, CYCD3;3, CYCP1;1,
CYCP4;1, CYCP4;3, CYL1, CYP702A3, CYP705A12, CYP705A13, CYP705A20, CYP705A22, CYP705A28, CYP705A33, CYP706A3, CYP706A7, CYP707A2, CYP709B2, CYP710A1, CYP710A3, CYP714A1, CYP718, CYP71A15, CYP71A23, CYP71B10, CYP71B11, CYP71B2, CYP71B23, CYP71B25,
CYP71B3, CYP71B34, CYP71B4, CYP71B5, CYP71B9, CYP76C2, CYP76C6, CYP76G1, CYP77B1, CYP78A6, CYP81F2, CYP86A2, CYP86A8, CYP86C1, CYP86C2, CYP86C3, CYP88A3, CYP89A3, CYP89A7, CYP89A9, CYP96A1, CYP96A11, CYP96A14P, CYP96A5, CYP96A8,
CYP98A3, CYP98A9, CYSA, CYSC1, CYTC-1, CYTC-2, D-CDES, DAC, DAZ2, DBP1, DBR1, DCAF1, DCF, DCL1, DD46, ddf2, DEG3, DEG5, DELTA-OAT, DES-1-LIKE, DES1, DFD, DG1, DGS1, DHS2,
DI21, DIN10, DIR6, DIS1, DJ1A, DJ1F, DL1, DLAH, DML1, DOF4.3, DOF4.7, DOT2, DOT4, DOX1, DPB, DPBF2, DPD1, DPE2, DREB19, DREB2A, DREB2B, DREB2C, DRH1, DRIP2, DRL1,
DRP3A, DRP4A, DRP4C, DRP5A, DRT101, DRT111, DRT112, DSS1(V), DUO3, DUR3, DUT1, DXPS1, DYT1, DYW1, E13L3, EARLI1, EBS3, EBS5, EC1.2, EC1.3, ECH2, ECT10, EDA1, EDA12, EDA18,
EDA24, EDA4, EDA5, EDA7, EDA8, EDD1, EDE1, EFE, EIF3E, EIF4B2, EIL2, EIN4, EIR1, ELC-Like, ELF3, ELF4, ELF5, ELF9, EMB1006, emb1027, EMB1270, emb1379, emb1473, EMB1687, EMB175,
EMB1793, EMB1923, emb1997, emb2004, emb2170, emb2184, EMB2217, EMB2271, emb2410, EMB2423, emb2444, emb2458, EMB2719, emb2731, emb2742, EMB2745, EMB2752, EMB2758, EMB2766, EMB2770, EMB2773, EMB2816, EMB3006, EMB3111, EMF1,
ENDO3, ENDO5, ENO1, ENODL14, ENODL15, ENODL16, ENODL2, ENODL20, ENODL22, ENODL3, ENODL4, ENODL9, EP1, EPC1, EPR1, ERA1, ERD14, ERD7, ERD9, ERF1-1, ERF1-3, ERF2, ERF4, ERF73, ERF8,
ERH3, ERL1, ERL2, ERO1, ERO2, ESP, ESP1, ET2, ETFQO, ETR1, EULS3, EXGT-A3, EXL6, EXLA1, EXLA3, EXO70C1, EXO70H1, EXP3, EXPA10, EXPA11, EXPA12, EXPA2, EXPA21, EXPA5, EXPA6,
EXPB1, EXPB4, EXPB5, EXT-like, FAAH, FAB1A, FAB1B, FAB1C, FACT, FAD5, FAP1, FAR8, FATB, FBA8, FBD1, FBH4, FBP7, FBS3, FBW2, FC2, FD4, FdC1, FDM4, FED A, FER,
FER2, Fes1A, FEY, FEZ, FHY1, FIP1, FIP2, FKBP12, FKBP13, FLA11, FLA17, FLA2, FLA21, FLA9, FLS2, FLS5, FLU, FOA1, FPS2, FRA1, FRD3, FRO2, FRO4, FRO8, FRS12,
FRS3, FRUCT5, FSD3, FTSH1, ftsh10, FU, FUM2, FUS3, FUT10, FUT11, FUT2, FUT5, FY, FYPP1, FZL, FZR2, G-TMT, G18F, G3Pp2, GA20OX1, GA3, GAD5, GAE1, GAE3, GALS1,
GALS2, GAMMA CAL2, GAPA, GAPC2, GAPCP-2, GASA2, GASA3, GATA10, GATA19, GATA2, GATA27, GATB, GATL3, GATL5, GAUT14, GAUT2, GC4, GCL2, GCP2, GDCH, GDPD2, GER1, GEX3, GFAT, GGH3,
GGP1, GGPS2, GGPS4, GGT1, GGT2, GGT3, GH9B15, GH9B16, GH9B17, GH9B8, GIF2, GIK, GILP, GL2, GLB3, GLE1, GLN1;4, GLP10, GLP9, GLR1.1, GLR1.3, GLR2.3, GLR2.4, GLR2.6, GLR3.6,
GLTP1, GLX2-4, GMD1, GME, GMI1, GNA1, GNL1, GolS7, GORK, GOS11, GOX1, GOX2, GOX3, GPAT1, GPAT5, GPAT6, GPCR, GPP1, GPS1, GPX2, GPX8, GR1, GRF1, GRF5, GRF8,
GRH1, GRP19, GRP2B, GRP3S, GRP5, GRP9, GRX480, GS1, GSK1, GSL09, GSNAP, GSTF12, GSTF14, GSTF4, GSTF7, GSTL3, GSTU1, GSTU12, GSTU14, GSTU18, GSTU2, GSTU22, GSTU25, GSTU7, GSTZ1,
GTE3, GulLO6, GXM2, GXM3, GXMT1, HA1, HA4, HA5, HA8, HAC12, HAC2, HAI2, HAK5, HAM1, HAP13, HB-1, HB-12, HB-2, HB-7, HB16, HB18, HB2, HB23, HB25, HB26,
HB30, HB33, HB4, HBT, HCA2, HCAR, HCD1, HCF106, HCF173, HD2C, HDA08, HDA18, HDA2, HDA9, HDG12, HDG4, HDG7, HDR, HEMA2, HEMA3, HEMB1, hemf2, HEN4, HGO, HINT 2,
HIPL2, HIR1, HIR2, HIS1-3, HKL1, HKT1, HMA2, HMG, HMGB1, HO4, HOG1, HOL2, HON4, Hop1, Hop3, HOS3-1, HPR3, HR2, HR4, HRS1, HS1, HSFB4, HSL1, HSP17.4, HSP60-2,
HSP60-3A, HSP93-III, HT1, HTA10, HTA2, HUB2, HVA22A, HVA22G, HVA22H, HVA22J, HY5, IAA10, IAA18, IAA20, IAA29, IAA31, IAA34, IAA5, IAR3, IBR10, ICE1, ICK1, ICK5, ICK6, IDA,
IDD12, IDH-IV, IDH-V, IGMT1, IGMT4, ILL2, ILL5, ILR1, ILR2, IMP4, IMPA-1, IMPA-5, IMPA-7, IMPA-9, INDH, INO80, INP1, INVH, IPP1, IPP2, IPT2, IQD10, iqd2, IQD25, IQD26,
IQD30, iqd33, iqd9, IREG1, IREG2, IRT3, IRX15, IRX15-L, IRX6, ISA1, ISU1, J8, JAC1, JAG, JAL22, JASON, JAZ8, KAC2, KAN3, KCO1, KCR2, KCS17, KCS18, KCS19, KCS20,
KCS21, KCS3, KCS8, KEG, KEU, KICP-02, KING1, KLCR1, KLCR3, KNAT2, KNAT5, KOB1, KPL, KRP6, KT1, KTF1, KUP5, LAC12, LAC13, LAC5, LAC6, LACS8, LAG13, LAP3, LAX1,
LAZ5, LBD1, LBD2, LBD21, LBD25, LBD38, LCB1, LCD, LCL1, LCR15, LCR17, LCR19, LCR2, LCR32, LCR36, LCR38, LCR43, LCR45, LCR51, LCR60, LCR76, LCV2, LDA, LEA, LEA14,
LEA3, LEP, LFY, LGO, LGT5, LGT8, LHCB3, LHCB4.2, LHCB5, LHT7, LHY, LigB, LIL3:2, LIN2, LIP1, LIP2, LKP2, LOG5, LOL2, LON4, LOS4, LOV1, LOX1, LPAT3, LPLAT2,
LpxB, LpxD1, LpxD2, LQY1, LRE, LrgB, LSF1, LTL1, LUL2, LUL4, LUT1, LYK2, LZF1, MAK10, MAKR4, MAKR6, MAMI, MAN6, MAP1B, MAP1D, MAP65-2, MAP65-5, MAP65-8, MAPKKK16, MAPKKK17,
MBD10, MBD11, MBD4, MBD7, MBD9, MBF1A, MC2, MC5, MC6, MC9, MCC1, MCCB, MCM5, MDAR1, MEE26, MEE29, MEE4, MEE48, MEE49, MEE55, MEE66, MEE69, MEE9, MEF14, MEF19,
MEF22, MEK1, MES1, MES10, MES19, MES5, MES6, MES7, Mfl1, MFP2, MGD1, MGL, MGP, MGP4, MHK, MIF3, MIND, MIOX2, MIPS1, MIR156d, MIR156h, MIR157d, MIR158a, MIR164a, MIR167b,
MIR167c, MIR169h, MIR172d, MIR390b, MIR394a, MIR399a, MIR399c, MIR405d, MIR413, MIR416, MIR472, MIR776, MIR777, MIR778, MIR781a, MIR822, MIR827, MIR831, MIR842, MIR845a, MIR846, MIR847, MIR848, MIR850, MIR853,
MIR863, MIR864, MIR865, MIR866, MIR870, MIZ1, MKK10, MKK7, MKK8, ML3, MLP-300B, MLP168, MLP28, MLP329, mMDH2, MMH-1, MMZ1, MNS1, MNS3, MOP10, MORF1, MOS2, MOS6, MPK1, MPK5,
MPPalpha, MPPBETA, MRH6, MRPL11, MS2, MSH3, MSL6, MSRA5, MSRB3, MSRB8, MST1, MTM1, MTO3, MTP11, MTPA1, MUB1, MUR1, MUR3, MUTE, MYB115, MYB117, MYB120, MYB16, MYB31, MYB36,
MYB41, MYB45, MYB49, MYB50, MYB59, MYB62, MYB64, MYB76, MYB77, MYB83, MYB86, MYB89, NAC005, NAC006, NAC010, NAC011, NAC017, NAC019, NAC023, NAC024, NAC028, NAC038, NAC042, NAC046, NAC052,
NAC053, NAC057, NAC058, NAC062, NAC073, NAC077, NAC083, NAC085, NAC086, NAC089, NAC101, NAC103, NACA5, NAD-ME2, NADP-ME1, NAGK, NAGS1, NAK, NAP1;2, NAP1;4, NAP5, NAP7, NAT7, NBP35, NCED9,
NDB1, NDB3, NDC1, NDP1, NDR1, NEK1, Nek7, NET1D, NET3C, NET4B, NF-YA3, NF-YA6, NF-YA8, NF-YB3, NF-YB8, NF-YC5, NFD3, NFS1, NFU5, NFXL2, NHL2, NHL25, NHX6, NIC2, NIC3,
NIMIN-3, NIMIN1, NIP1, NIP2, NIP3;1, NIP6;1, NLP1, nMAT1, NMD3, NOA1, NodGS, NOI, NOV, NPC4, NPGR1, NPR3, NPR4, NPSN13, NPY3, NRAMP2, NRAMP6, NRPB10, NRPB6B, NRPD1A, NRPD7,
NSH4, NTL, NTMC2T5.2, NTMC2T6.2, NUDT22, NUDT6, NUDT8, NYC1, NYE1, OBE2, OBP2, OCT1, OEP16-3, OEP6, OFP11, OFP17, OFP3, OHP, OLEO1, OLEO4, OPR1, OPT5, ORA59, ORC6, ORP1A,
ORP3C, ORP4A, OSB4, OSH1, OTP84, OTP85, OTP86, OVA2, OVA4, OVA5, OXS3, OZF2, p24beta2, p24delta5, PAA2, PAB1, PAC, PAH1, PAI3, PAL1, PANC, PAO1, PAO3, PAP1, PAP16,
PAP28, PAP29, PAP6, PAPS3, PAR2, PARG2, PARP1, PAS1, PAT1, PBA1, PBD2, PBL1, PBS1, PCAP1, PCME, PD1, PDCB4, pde191, PDE327, PDE345, PDF1.2c, PDF1.4, PDF2, PDF2.5, PDIL1-3,
PDK1, PDLP3, PDLP8, PDR2, PDV2, PDX1.2, PEI1, PELPK2, PEN3, PEP7, PERK10, PERK11, PERK14, PERK4, PERK5, PEX10, PEX11A, PEX19-1, PEX7, PFD6, PFK7, PGL2, PGM, PGM3, PGSIP3,
PGY1, PHB1, PHB5, PHIP1, PHOT1, PHP, PHS1, PHT1;9, PHT3;2, PHYB, PHYE, PHYLLO, PI, PIF4, PIFI, PIL2, PIMT1, PIMT2, PIPK11, PIR121, PIRL3, PIRL5, PIS1, PK3, PKS2,
PKT4, PLA2-BETA, PLA2-DELTA, PLA2-GAMMA, PLAT1, PLDALPHA3, PLDEPSILON, PLDGAMMA1, PLDGAMMA3, PLE, PLIM2b, PLL5, PLP4, PLP8, PLPB, PLSP1, PLT2, PME1, PMH2, PMI15, PMI2, PMP22, PMS1, PMSR4, PMT1,
PMT2, PNC1, PNT1, POK1, POLA2, POLA3, POLD4, POLGAMMA1, POLGAMMA2, Pol{lambda}, POM1, PP2-A2, PP2-A6, PP2-B1, PP2-B10, PP2-B12, PP2-B4, PP2-B5, PP2-B8, PP2AA3, PP2C52, PPa1, PPa5, PPC3, PPD1,
PPR2, PPR336, PQL3, PR-1-LIKE, PRA1.A3, PRA1.B4, PRA1.B6, PRA7, PRA8, PRD3, PRE5, PREP2, PRL1, PRMT6, PRN, PROPEP5, PROT1, ProT3, PRP39, PRP39-2, PRP40C, PRPL11, PRR9, PRX52, PRXCA,
PSAH2, PSAL, PSD2, PSF2, PSK1, PSRP3/1, PSRP5, PTAC16, PTAC3, PTAC4, PTEN1, PTR4, PTR5, PTR6, PUB15, PUB29, PUB54, PUM16, PUM21, PUM22, PUM24, PUM5, PUM9, PUP12, PUP16,
PUP6, PUR7, PUT1, PUX2, PUX3, PUX5, PWD, PYD1, PYL12, PYL3, PYR4, QC, QKY, QWRF3, QWRF4, QWRF8, QWRF9, RA-5, RABA1d, RABA1e, RABA1g, RABA4B, RABA5d, RABB1C, RABG1,
RABG3B, RABG3E, RAC2, RACK1B_AT, RAD23C, RAD5, RAD51, RAD54, RAE1, RALF23, RALFL19, RALFL20, RALFL26, RALFL32, RALFL5, RALFL7, RanBPM, RANGAP1, RANGAP2, RAP2.4, RBK2, RBL, RBL10, RBL15, RBL4,
RBL6, RBP45B, RCAR1, RCAR3, RCI2A, RCI2B, RECA1, RecQl3, REF6, REM1, REM22, REV3, RFC1, RFC3, RGF5, RGF7, RGLG1, RGLG3, RGP3, RGP5, RGTA2, RGXT2, RGXT3, RH39, RHA2A,
RHC2A, RHL41, RHON1, RHS18, RHS19, RIBA2, RIC2, RIC5, RID2, RK2, RK3, RKD2, RKD4, RKD5, RKF2, RL3, RL4, RLK4, RLM1, RLP12, RLP15, RLP20, RLP30, RLP36, RLP40,
RLP47, RLP5, RLP55, RMA1, RNS1, ROC4, ROP9, ROPGAP3, ROPGEF10, ROPGEF3, ROPGEF4, ROPGEF5, ROPGEF7, ROPGEF8, RPA1A, RPA32B, RPA70C, RPC14, RPD1, RPH1, RPI2, RPK1, RPK2, RPL15, RPL16A,
RPN1A, RPN1B, RPP8, RPS15, RPS17, RPS2, RPS5, RPSAb, RPT5B, RR10, RR16, RR17, RR18, RRA1, RRP4, RRP41, RRP45a, RS2Z32, RS31a, RS40, RSL1, RSL2, RSZ21, RTFL10, RTFL11,
RTFL22, RTFL8, RTFL9, RTH, RTL3, RTM2, RUS6, RVE1, RWA1, RWA2, S1P, SAC3A, SAE2, SAL1, SAL2, SAP7, SAR3, SARA1A, SARD1, SAUR15, SAUR20, SAUR21, SAUR26, SBH2, SBT3.12,
SBT3.5, SBTI1.1, SC35, SCAMP4, SCE1, SCL21, SCL3, SCL33, SCL5, SCO1, SCO2, SCP2, SCPL27, scpl29, scpl4, SCPL51, SCPL7, SCRL1, SCRL14, SCRL23, SCRL27, SCY1, SDE3, SDG16, SDG35,
SDH1-2, SDH2-1, SDH2-2, SDP1-LIKE, SEC, SEC15A, SEC1B, SEC8, SEF, SEH1H, SEN2, SEOR1, SEP2, SERAT2;1, SGB1, SGP1, SGT, SHH1, SHI, SHM6, SHN1, SHOT1, SIB1, SIGA, SIGF,
SIP1, SIP4, SIS3, SK10, SK13, SK14, SK15, SK2, SK21, SK42, SK5, SK6, SK7, SK9, SKdZeta, SKIP1, SKIP2, SKIP3, SKS1, sks14, sks15, sks18, sks7, sks8, SKU5,
SLAH1, SLAH2, SLD5, SLK2, SLK3, SMAP2, SMB, SmD3, SMO2-1, SMO2-2, SMT3, SMU1, SNC1, SNF7.1, SNL1, SNM1, SNOR108, SNOR37-2, SNRK2-8, SNRK2.3, SNX2b, SOS2, SOT12, SOT7, SOX,
SP1L5, SPDS2, SPDS3, SPIK, SPK1, SPL1, SPL2, SPL3, SPL4, SPL5, SPL7, SPO11-2, SPP1, SPPL2, SPPL5, SPS2F, SPT, SQD1, SQS2, SR, SR30, SR34a, SR34b, SRC2, SRF4,
SRF5, SRF8, SRO3, SRO4, SRS, SS4, SSE1, SSL1, SSL4, ST4C, STH, STM, STP4, STZ, SULTR4;1, SUMO2, SVL4, SVR7, SWA1, SWAP70, SYN2, SYP112, SYP131, SYP52, SYP61,
SYTC, SYTD, TAF11b, TAF13, TAF14, TAF7, TAFII21, TAP38, TAP46, TAPX, TAS1A, TBL10, TBL11, TBL14, TBL19, TBL28, TBL3, TBL30, TBL34, TBL4, TBL43, TBL9, TBP1, TCH4, TCP1,
TCP12, TCP15, TCP20, TCP24, TED6, TEJ, TEM1, TES, TET13, TET14, TET16, TET2, TET3, TET6, TFIIB, TGA7, TGA9, TGG1, TGG2, TH7, THH1, Tic20-I, Tic20-IV, Tic20-V, TIC21,
TIFY8, TIL, TIL2, TIM, TIM10, TIM13, TIM17-1, TIM50, TIP1;3, TIR1, TK1a, TKL, TLP9, TMAC2, TOC132, TOC159, TOC33, TOC75-I, TOC75-III, Toc90, TOE2, TOM22-I, TOM5, TON1A, TON1B,
TOPP2, TOPP3, TOPP6, TOR, TOR1, TPI, TPP, TPP2, TPPC, TPPF, TPPG, TPPI, TPS02, TPS04, TRANS11, TRFL10, TRFL3, TRFL4, TRFL5, TRIP-1, TRM14, TRM19, TRM21, TRM30, TRM4,
TRM5, TRM6, TRM82, TRM9, TRN1, TRN2, TRXF2, TS1, TSB1, TSC10B, TSO1, TSO2, TT1, TT12, TT5, TT8, TTG1, TTG2, TTL, TTL4, TTN8, TTR1, TUA2, TUB1, TUB4,
TUB5, TUB6, TUB8, TY1, U1-70K, U1A, U2.2, U49.1, U6-26, U6-29, UBA1, UBC1, UBC23, UBC29, UBC30, UBC33, UBP13, UBP18, UBP1A, UBP1B, UBP20, UBP25, UBP3, UBQ10, UBQ12,
UBQ9, UCH1, UCP2, UCP3, UDG4, UF3GT, UGD1, UGD2, UGLYAH, UGP3, UGT71C2, UGT71C3, UGT71C4, UGT72E1, UGT73B2, UGT73B4, UGT73C2, UGT73C6, UGT73D1, UGT76C1, UGT76C2, UGT76D1, UGT85A1, UGT85A4, UKL5,
ULI3, ULT1, ULT2, UMAMIT16-psi, UMAMIT26, UMAMIT30, UMAMIT33, UMAMIT36, UMAMIT37, UMAMIT43-psi, UMAMIT46, UMAMIT47, UMAMIT7, UNE1, UNE12, UNE14, UNE17, UNE18, UNE5, UNE9, UPF3, UPI, UPL5, UPS4, URH1,
UTR2, UTr7, UVR3, UXS3, VAB2, VAMP721, VAMP723, VAMP724, VAMP726, VAMP727, VAMP728, VAT1, VATG3, VCS, VDD, VEL1, VEL2, VFB2, VGDH2, VIM4, VIP3, VND7, VPS2.3, VPS28-2, VPS34,
VPS46.2, VPS54, VSR1, VSR3, VSR5, VSR7, WAK2, WAK3, WAK5, WAKL1, WAKL5, WEE1, WHY1, WIP3, WIT1, WLIM1, WLIM2a, WNK5, WOX10, WOX2, WR3, WRKY17, WRKY20, WRKY21, WRKY22,
WRKY25, WRKY26, WRKY28, WRKY30, WRKY31, WRKY42, WRKY45, WRKY46, WRKY48, WRKY50, WRKY51, WRKY67, WRKY69, WRKY75, WRKY8, WRR4, WTF9, XBAT34, XCP2, XIB, XIE, XIF, XIG, XIP1, XK-2,
XND1, XPB1, XPO1A, XRCC3, XT1, XTH10, XTH14, XTH16, XTH17, XTH18, XTH21, XTH28, XTH3, XTR6, XXT3, XYP1, YKT61, YSL1, YSL2, YUC2, YUC4, ZF2, ZF3, ZIP1, ZIP7,
ZIP9, ZYP1a

Regulon: NAC073 binding targets
Family: NAC
Product: NAC domain containing protein 73
GEO sample: GSM1925597
